regulation of endothelial cell proliferation
Homo sapiens, Harmonizome dataset GO Biological Process Annotations 2025

Any process that modulates the frequency, rate, or extent of endothelial cell proliferation. (Gene Ontology, GO_0001936)

Link: http://amigo.geneontology.org/amigo/term/GO:0001936
Set type: biological process
Association: gene-biological process associations from curated gene annotations
Measurement: association by literature curation

Genes (88):
- EGR3 (early growth response 3)
- ENG (endoglin)
- NR2F2 (nuclear receptor subfamily 2 group F member 2)
- CXCR3 (C-X-C motif chemokine receptor 3)
- FUT1 (fucosyltransferase 1 (H blood group))
- CCL24 (C-C motif chemokine ligand 24)
- PRL (prolactin)
- AKT1 (AKT serine/threonine kinase 1)
- APOE (apolipoprotein E)
- ATOH8 (atonal bHLH transcription factor 8)
- ZNF580 (zinc finger protein 580)
- FGF16 (fibroblast growth factor 16)
- SCG2 (secretogranin II)
- PTPRM (protein tyrosine phosphatase receptor type M)
- MIA3 (MIA SH3 domain ER export factor 3)
- HTR2B (5-hydroxytryptamine receptor 2B)
- CNMD (chondromodulin)
- CAV2 (caveolin 2)
- ANG (angiogenin)
- THBS4 (thrombospondin 4)
- SEMA5A (semaphorin 5A)
- THBS1 (thrombospondin 1)
- NR4A1 (nuclear receptor subfamily 4 group A member 1)
- APOH (apolipoprotein H)
- MYDGF (myeloid derived growth factor)
- AIMP1 (aminoacyl tRNA synthetase complex interacting multifunctional protein 1)
- GDF2 (growth differentiation factor 2)
- PLXNB3 (plexin B3)
- FGF13 (fibroblast growth factor 13)
- EGFL7 (EGF like domain multiple 7)
- VEGFA (vascular endothelial growth factor A)
- ACVRL1 (activin A receptor like type 1)
- SPARC (secreted protein acidic and cysteine rich)
- SIRT1 (sirtuin 1)
- NF1 (neurofibromin 1)
- ANGPT1 (angiopoietin 1)
- NRP2 (neuropilin 2)
- PDCD6 (programmed cell death 6)
- VASH1 (vasohibin 1)
- ATP5F1A (ATP synthase F1 subunit alpha)
- PDGFB (platelet derived growth factor subunit B)
- HMGB2 (high mobility group box 2)
- EMC10 (ER membrane protein complex subunit 10)
- AGGF1 (angiogenic factor with G-patch and FHA domains 1)
- STAT1 (signal transducer and activator of transcription 1)
- KRIT1 (KRIT1 ankyrin repeat containing)
- NRAS (NRAS proto-oncogene, GTPase)
- CAV1 (caveolin 1)
- TNMD (tenomodulin)
- TIE1 (tyrosine kinase with immunoglobulin like and EGF like domains 1)
- HIF1A (hypoxia inducible factor 1 subunit alpha)
- PRKD1 (protein kinase D1)
- ECM1 (extracellular matrix protein 1)
- LEP (leptin)
- TEK (TEK receptor tyrosine kinase)
- SULF1 (sulfatase 1)
- NRP1 (neuropilin 1)
- PROX1 (prospero homeobox 1)
- VEGFB (vascular endothelial growth factor B)
- KDR (kinase insert domain receptor)
- RGCC (regulator of cell cycle)
- PPP1R16B (protein phosphatase 1 regulatory subunit 16B)
- SYNJ2BP (synaptojanin 2 binding protein)
- ATP5IF1 (ATP synthase inhibitory factor subunit 1)
- WNT5A (Wnt family member 5A)
- PDCL3 (phosducin like 3)
- CDH13 (cadherin 13)
- NRARP (NOTCH regulated ankyrin repeat protein)
- CLSTN1 (calsyntenin 1)
- STAT5A (signal transducer and activator of transcription 5A)
- CCL11 (C-C motif chemokine ligand 11)
- FLT4 (fms related receptor tyrosine kinase 4)
- ITGB3 (integrin subunit beta 3)
- VASH2 (vasohibin 2)
- PRKCA (protein kinase C alpha)
- LRG1 (leucine rich alpha-2-glycoprotein 1)
- CCL26 (C-C motif chemokine ligand 26)
- FGF18 (fibroblast growth factor 18)
- F3 (coagulation factor III, tissue factor)
- SLC39A9 (solute carrier family 39 member 9)
- TGFBR1 (transforming growth factor beta receptor 1)
- ALOX5 (arachidonate 5-lipoxygenase)
- FUT2 (fucosyltransferase 2 (H blood group))
- TNFSF12 (TNF superfamily member 12)
- EGF (epidermal growth factor)
- PRKD2 (protein kinase D2)
- GHRL (ghrelin and obestatin prepropeptide)
- AKT3 (AKT serine/threonine kinase 3)
